Organism: Bos taurus
Source: Gene Ontology annotations
Aspect: biological process
Evidence codes: IEA electronic annotation; ISS sequence or structural similarity

Genes annotated directly (3):
- CDKN2A (cyclin dependent kinase inhibitor 2A): involved in, IEA
- MEF2C (myocyte enhancer factor 2C): involved in, ISS
- SIRT1 (sirtuin 1): involved in, IEA

GO term: positive regulation of macrophage apoptotic process
Any process that activates or increases the frequency, rate or extent of macrophage apoptotic process.
Identifier: GO:2000111
Parent terms: is a positive regulation of myeloid cell apoptotic process; is a positive regulation of leukocyte apoptotic process; is a regulation of macrophage apoptotic process
Regulates: positively regulates macrophage apoptotic process
